# SOCS protein, C-terminal

Organism: Homo sapiens
Source: Harmonizome dataset InterPro Predicted Protein Domain Annotations
Set type: protein domain
Association: protein-protein domain associations by sequence similarity to domain signatures
Measurement: association by computational motif search

Genes (38):
- ASB1 (ankyrin repeat and SOCS box containing 1)
- ASB10 (ankyrin repeat and SOCS box containing 10)
- ASB11 (ankyrin repeat and SOCS box containing 11)
- ASB12 (ankyrin repeat and SOCS box containing 12)
- ASB13 (ankyrin repeat and SOCS box containing 13)
- ASB14 (ankyrin repeat and SOCS box containing 14)
- ASB15 (ankyrin repeat and SOCS box containing 15)
- ASB16 (ankyrin repeat and SOCS box containing 16)
- ASB17 (ankyrin repeat and SOCS box containing 17)
- ASB18 (ankyrin repeat and SOCS box containing 18)
- ASB2 (ankyrin repeat and SOCS box containing 2)
- ASB4 (ankyrin repeat and SOCS box containing 4)
- ASB5 (ankyrin repeat and SOCS box containing 5)
- ASB6 (ankyrin repeat and SOCS box containing 6)
- ASB7 (ankyrin repeat and SOCS box containing 7)
- ASB8 (ankyrin repeat and SOCS box containing 8)
- ASB9 (ankyrin repeat and SOCS box containing 9)
- CISH (cytokine inducible SH2 containing protein)
- GPR75-ASB3 (GPR75-ASB3 readthrough)
- NEURL2 (neuralized E3 ubiquitin protein ligase 2)
- RAB40A (RAB40A, member RAS oncogene family)
- RAB40AL (RAB40A like)
- RAB40B (RAB40B, member RAS oncogene family)
- RAB40C (RAB40C, member RAS oncogene family)
- SOCS1 (suppressor of cytokine signaling 1)
- SOCS2 (suppressor of cytokine signaling 2)
- SOCS3 (suppressor of cytokine signaling 3)
- SOCS4 (suppressor of cytokine signaling 4)
- SOCS5 (suppressor of cytokine signaling 5)
- SOCS6 (suppressor of cytokine signaling 6)
- SOCS7 (suppressor of cytokine signaling 7)
- SPSB1 (splA/ryanodine receptor domain and SOCS box containing 1)
- SPSB2 (splA/ryanodine receptor domain and SOCS box containing 2)
- SPSB3 (splA/ryanodine receptor domain and SOCS box containing 3)
- SPSB4 (splA/ryanodine receptor domain and SOCS box containing 4)
- TULP4 (TUB like protein 4)
- WSB1 (WD repeat and SOCS box containing 1)
- WSB2 (WD repeat and SOCS box containing 2)

Link: https://www.ebi.ac.uk/interpro/entry/IPR001496
